Organism: Homo sapiens
Source: Enrichr library Rare Diseases GeneRIF Gene Lists
Set type: genes associated with a disease
Resource: https://www.ncbi.nlm.nih.gov/gene/about-generif

Genes (12):
CR1, VDR, SERPING1, PIK3CG, CFH, IL23A, C3, TLR4, CALM1, C2, IL10, ADPRS

Set: Whooping cough
